Organism: Homo sapiens
Source: miEAA, miRTarBase mature

microRNAs (29):
hsa-miR-4755-3p, hsa-miR-5580-5p, hsa-miR-6893-5p, hsa-miR-8072, hsa-miR-3960, hsa-miR-6808-5p, hsa-miR-4455, hsa-miR-605-3p, hsa-miR-3714, hsa-miR-1199-3p, hsa-miR-4514, hsa-miR-184, hsa-miR-6511a-5p, hsa-miR-4638-3p, hsa-miR-4673, hsa-miR-4692, hsa-miR-147b-3p, hsa-miR-6869-5p, hsa-miR-940, hsa-miR-6125, hsa-miR-4520-3p, hsa-miR-3937, hsa-miR-1910-3p, hsa-let-7a-5p, hsa-miR-4645-5p,
hsa-let-7f-5p, hsa-let-7c-5p, hsa-miR-25-3p, hsa-miR-149-5p

microRNA set: CEP170B
